Organism: Mus musculus
Source: TFLink, small- and large-scale evidence (part 1 of 2)

Targets (7131):
Fstl5, Rfc1, Trnp1, Mospd3, Sprtn, Ahctf1, Tfap2c, Lhx1, Orc6, Ppfia2, Ppil1, Bclaf1, Fam110a, Dner, Rwdd2a, Zfp617, Tarbp2, Terf1, Tmem9, Aipl1, Coro2a, Cpt2, Limk2, Ergic3, Ints14,
Ubxn11, Klhl8, Mphosph10, Rdh10, Sox1, Ighv1-37, Akr1b10, Fam76a, Rcvrn, Mphosph6, Ubl7, Ublcp1, Lrrc42, Zfp646, Amigo3, Faap100, Sox11, Mblac1, Arid3a, D3Ertd751e, Plcxd2, Dusp10, Mtg1, Hacl1, Gm28044,
Enc1, Otud1, Top3b, Timm21, Dzip3, Zfp1, Trmt10b, Arpc2, Psma4, Rnaseh1, Ccdc12, Brat1, Usp16, Hif1an, Ccnj, Prrc2a, Ube2d2a, 2610021A01Rik, Def6, Dtl, Opa1, Tmem39a, Mapk10, Plgrkt, Hexa,
Ppm1a, Apbb2, Cstf2t, Gtf2h4, Proser2, Zbtb40, Eml6, Runx1t1, Pafah2, Lancl1, Zfp715, Slc33a1, Pdk1, Brd3, Ramac, Fbxw4, Aass, Abl2, Mcl1, C2cd3, Tceanc2, Slc4a7, Zranb2, Farp2, Nudt6,
Ccdc81, Thsd7b, Virma, Llgl1, Polr2b, Cox5b-ps, Tmem42, Smpd2, Mkrn1, Dtx2, Sirt3, Mtres1, Lxn, Ifih1, Smim18, Scamp5, Zfp143, Ypel1, Rab11fip3, Pold1, Apba1, Mpp3, Zmat4, Fry, Tent5b,
1700056E22Rik, Nadk2, Slc39a10, Mxi1, 3110082J24Rik, Rabif, Ints13, Galnt17, Hint1, Rasal2, Pfdn1, Rps2, Sft2d1, Nuak2, Tbp, Thumpd3, Cacna1b, Trim32, Men1, Wdfy2, Mecr, Zfp248, Trib2, Gpr88, Nfasc,
Otp, Suz12, Kin, Inpp5k, Zfp748, Lrrc71, Zfp414, Skic3, Zswim8, Rcc1, Cyp7b1, Vars2, Mccc2, Hectd2, Styxl1, Lrba, Postn, Ppp1r17, Gm10837, Atp6v1d, Stk3, Unc79, Cfap97d1, Pgm3, Eif5a2,
Npsr1, Polr3gl, Triap1, Atf5, Neil1, Zbed4, Asb7, Akap6, Prox2, Rpsa, Wdr70, Pspc1, Ighv1-12, Ncaph, Glyr1, Ldha, Cry1, Cacfd1, Sclt1, Raf1, Gdap1l1, Alg2, Hmgb3, Pcdha2, Naaa,
Pan2, Zfp438, Cycs, Usp29, Cdc37, 4930583I09Rik, Rundc1, Kcnj10, Ranbp9, Slc2a13, Prr3, Ppp1r10, Mapre2, Mamdc4, Mocs2, Ndufab1, Tinf2, Mgat5b, Mysm1, Arhgap22, Slc15a3, Inafm1, Nup88, St8sia1, Zfp553,
Lgr4, Sesn1, Parm1, Gtpbp1, Sfi1, Rad54l2, Gm43720, Vav3, Morf4l2, Trmt13, Tpt1, Edem3, Mrnip, Retreg3, Nutf2, Cenpu, Ubr4, Rab15, Selenoh, Il12b, Gabpb2, Clxn, Rprd1a, Smdt1, Trmt10c,
Fancg, Sptlc1, Syn2, Eno1, Atp4a, Samd8, Creb3, Gtf2a1, Eef1a1, Atp5f1a, Kmt2d, Psph, Depdc1a, Wdr74, Ptx3, Negr1, Rps13, Gm20403, Usp42, Akr1a1, Sh3bgrl, Ube2j2, Pdp1, Macroh2a1, Tmem278,
Uchl3, Elovl1, Ece1, Armh4, Raver1, Pkd2l2, Dlg3, Prpf40a, Flrt3, Ccdc34, Ncapg, Axdnd1, S100pbp, Prorp, Sf3b3, Emc6, Rnd3, Arpc5l, Uimc1, Pkmyt1, Pde8b, Lbhd1, Cracd, Hnrnpa0, Myh10,
Jam2, Nudcd1, Lsg1, Akap1, Gm10645, Tafa4, Def8, Mrpl24, Engase, D16Ertd472e, Prmt7, Nek7, Isl1, Sema7a, Chpf, Oser1, Cfl1, Amt, Cstf3, Gpaa1, Mfsd12, Myl6, Cyth2, Gskip, Mchr1,
Rnf144a, Asb3, Tmem208, Fos, Tspan18, Kcnab2, Ankrd12, Setmar, Rnf139, Atrn, Hmcn1, Mtif2, Rnf41, Uqcc2, Esyt2, Tubb6, Rps21, Erp29, Cnnm4, Zfp866, Ranbp3, Klf13, Mapda, Cyth1, Acot9,
Itprip, Grik5, Cfl2, Mterf3, Efnb2, Zscan12, Cldn1, Noa1, Chchd7, Arl14ep, Fubp1, Pgap2, Kbtbd2, Ccdc51, Zswim7, Cdnf, Nrdc, Tmem185b, Gm42906, Ctsd, Clcn2, Lifr, Dync2h1, Tiparp, Ndufs1,
Ccdc177, Brsk1, Dmrtb1, Psmb3, Adam15, Ylpm1, Ruvbl2, Hmgcll1, Cryzl1, Disp1, Ranbp6, Nkx6-2, Fzd10, Faah, Rbm45, Ctbp2, Nek1, Polr1g, Ube2d3, Dpy19l4, Pitx2, Slc7a6os, Arl6ip5, Kcnh7, Elof1,
Gabrg2, Unc5d, Dnmt3b, Atg2b, Acad10, H1f2, Cdh20, Desi2, Scg5, Nfkbia, Osbpl7, Bzw1, Ube3c, Gpatch11, Hfm1, Tspan9, Rcc2, Kdelr2, Timm8b, Stk36, Rogdi, Uqcc6, Akirin1, Acad8, E130114P18Rik,
Hspa4l, Pptc7, Fam13c, Pih1d1, Mapk1, Angel2, Gc, Rab18, Dna2, Tcp1, Sil1, Morc4, Lcp1, Thnsl1, Mknk1, Zfp334, Fhip2a, Slc25a46, Ppa2, Psd, Npepl1, Nrxn2, Snapc2, Fam53c, Irx2,
Cldn34c1, Gm21738, Catspere2, Uba6, Cenpp, Dysf, Park7, Ankrd34a, Ehbp1, Marf1, Matr3, Nop53, Gabra4, Magoh, Tyw1, Zfp319, Xlr3a, H2ac15, Pole2, Prpf6, Gadd45a, Nars2, Pkig, Clec1a, Fbxl6,
Sart3, Hgsnat, Rnase1, Mtcl2, Gm6658, Eif2ak4, Yju2, Rraga, Gba2, Lin54, Lrrc18, Prr23a1, Csdc2, Sppl2a, Nexn, Derl2, Med4, Srrm3, Cox16, Tmem115, Itch, Dusp5, H13, Stub1, Cr1l,
Rnf7, Drap1, Gm13283, Natd1, Polr1f, Cnot1, E4f1, Rlf, Rpl18a, Dnaaf5, Cp, Tmtc2, Slx4ip, Wdr11, Zfp397, Rilpl2, Tnnt1, Pxylp1, Ing3, Heatr1, Fam167a, Lpo, Nipa2, Celf2, Ankrd27,
Nckap1, Man1a2, Poldip3, Zfp451, Mrpl18, Gadd45b, Ranbp1, Septin11, Dbx1, Cby1, Bacc1, Daglb, Sptbn1, Sel1l, Helq, Mpv17, Gorasp2, Polr3g, Fmc1, Gm10643, Tmem231, Sumo1, Pacrg, Fbxo45, Iapp,
Mrps34, Zscan22, Tgfb1i1, R3hdm1, Zfp958, Hdhd5, Eef1g, Lnpep, Ghitm, Kif9, Ipo11, Gm2237, Anxa11, Exoc8, Paf1, Otos, Rpl23a, Dph7, Eaf2, Lsamp, Brinp2, Acyp1, Lzic, Fbl, Nubpl,
Yipf2, Cbx5, Aldh18a1, Bltp1, Gpt2, Fbxo38, Zfp759, Dmrta1, Npc1, Tubd1, Ext2, Akt1s1, Cecr2, Larp1b, Rab5if, Cebpzos, Tm9sf5, Tnfaip3, Cdkl3, Rab40c, Igkv3-7, Apbb1, Ttc23, Celf5, Recql,
Ostc, Xpo7, Lep, Liph, Tspan31, Atp10d, Pdcd4, Ttc19, Slc44a1, Supv3l1, Pde10a, Ift22, Zfp963, Apeh, Gnal, Phospho2, Mapk8ip3, Mtus2, Aqr, E030030I06Rik, Otud7b, Ccdc66, H2ac23, Adra1b, Or1m1,
Slc36a1, Rfesd, Polh, Ywhae, Bbs4, Riox1, Cnot8, Cnot10, Pank1, Dph1, Gm28778, Bckdk, Phactr2, Zbtb37, Sntn, Rassf1, Ptges3, Or2t47, Igkv18-36, Gm10720, Pomt1, Cfap58, Ankrd13c, Zc3h13, Hmgn1,
Ryr3, Ctif, Psmd4, Wipi2, Fam98a, Fan1, Kiaa0895, Ntan1, F2rl2, Samd12, Hexd, Ctr9, Rev3l, Rragc, Bcl2l13, Ebf2, Eny2, Dpf1, Pafah1b3, Katna1, Mmp17, Gm43552, Zgrf1, Ssr3, Zfp157,
Ddb1, Pop7, Eya1, Cdc42, Bmx, Atpaf2, Abhd5, Bin1, Ttc16, Rnf215, Camta2, Phtf1, Kctd15, Epn1, Commd7, P4hb, Rps3a1, Tmem178b, Cap2, Cbfa2t3, Skap2, Ttyh3, Arl6ip1, Tsc22d1, Cfap97,
Atp1b2, Qki, Myh9, Nradd, Nedd9, Trgv7, Spred2, Hsp90b1, P3h1, Txnl4b, Snx10, Slc25a40, Fyb1, Tm9sf1, Bet1l, Dlgap4, Aldh6a1, Pde6d, Commd6, Aplf, Gm9936, Zfp696, Lyar, Tsku, Mmaa,
Catsperd, Slc35b4, Ikzf5, Lpl, Pdlim7, Coxfa4, Ddx55, Dusp11, Fgfr1op2, Taf10, Tsn, Brsk2, Ighv1-42, Stox2, Mcee, Frmd4a, Lmo3, Tbc1d2, Zswim6, Tgfb3, Tdrd3, Anapc7, Nkapl, Pop1, Eef1b2,
Sec61g, Wdr19, Fkbp5, Gm9978, Rfx5, Pcsk5, Gm20517, Rin2, Rasa1, Pde5a, Cep120, Pts, Taf11, Garnl3, Nat8f4, Trappc8, Ankrd24, Cdk5r2, Pacs2, Crls1, Slc35f5, Rbfox3, Lpin3, Pfn2, Ier3ip1,
Eif1b, Ubac2, Zfp619, D930020B18Rik, Tmem220, Or4f54, Ankrd10, Slc35e3, Trappc2l, Dnajc27, Sh3bp1, Hdgfl2, Sgip1, Slc35f6, Arfip1, Card10, Heatr6, Slc9d1, Rab4b, Mga, Cyp4f17, Nadk, Ston1, Usp31, Tmed8,
Fam229b, Sh3bp5, Slu7, Synj2bp, Insig2, Fgf5, Cacna2d1, Rad23a, Tln2, Kat8, Dcaf6, Pcyt1a, Lmf2, Lrp2, C1rl, Gm28043, Irf2bpl, Otor, Tbc1d13, Rundc3a, St8sia5, Fut9, Ip6k2, Rdh13, Xbp1,
Mbip, Wdr4, Rfxap, Ppp1r12a, Pcgf2, Spcs3, Scg2, Larp4, Bcat1, Tap1, Poc1b, Fh1, Hyal1, Zfp623, Rpl11, Gipc2, Tmem267, Tmie, Oaz1, Ankrd6, Camk2n1, Kif1c, Elavl2, Nck2, Cep164,
Ing2, Tmem130, Tmem43, Tdrkh, Stk32c, Tubg1, Rps26, Pik3r4, Get3, Efl1, Grwd1, Got1, Rtcb, St18, Lamtor5, Fam43a, Ndfip2, Sh2b3, Dcakd, Trip13, Kif18a, Tnrc18, Kat5, Mtss1, Cdk5rap3,
Trmt112, Kxd1, Osgepl1, Arih1, Ggps1, Gba1, Dcun1d5, Irs2, Mettl16, Uhrf2, Gfpt1, Atxn10, Pnkd, Eif3b, Lgi4, Zcchc18, Ttbk2, Calm1, Mfsd11, Stard3nl, Rhob, Msh2, Fbrsl1, H4c1, Med24,
Arfgap2, Atg3, Rcbtb1, 2310061I04Rik, Prrt3, Lrrc9, Ccnl1, Chtf8, Slitrk5, Yif1a, Cnr2, Scn1a, Tsnax, Kif20b, Otx2, Dthd1, Tbc1d10a, Pdk4, Adsl, Ggct, Kti12, Cux1, D8Ertd738e, Bfar, Sobp,
Zfp329, Rab39b, Ier5, Acbd3, Robo1, Mettl27, Rps27, Necap2, Selenom, Ppm1h, Atic, Odf2l, Abi2, Ncapd2, Drg2, Phf14, Chrna4, Tmem184b, Usp13, Slc27a2, Tmem126a, Scyl3, Rnf114, Zkscan5, Plin2,
Rnf157, Fgf20, Ndn, Uqcrfs1, Parp2, Inka1, Arhgef11, Esco1, Mllt11, Cdip1, Npm3, Hpdl, Hddc3, Dock4, Spice1, Iscu, Chmp2a, Tmem117, Plag1, Tank, Fgfr3, Mybpc1, Hps5, Kmt5a, Polr3b,
Ino80e, Smyd2, H2-Q7, Adcy9, Scfd1, Msantd1, Garin1a, Zfp458, Arhgap11a, Lrrc56, Polr2g, Atp23, Tfrc, Eps15, Gbp5, Atp5pb, Gatb, Zfp273, Rps15, Hsbp1, Rps10, Cdt1, Luc7l, Kcnb2, Phc2,
Rab21, Tmem178, Ddx39b, Lrrc14, Il1rap, Ssmem1, Tmed5, Lrrc73, Yju2b, Hmgn2, Ubac1, Specc1l, Dusp8, Dido1, Rgs2, Rab3gap2, Zfyve21, Phyhipl, Rpl17, 1810010H24Rik, Timp2, Apobec1, Hras, Ndel1, Mnat1,
Bud31, Abt1, Kntc1, Gpr65, Usp30, Neurl3, Mtf2, Klc1, Scamp4, Grpel2, Tmem60, Cnp, Mindy1, Ighv1-69, Bmpr1a, Top1, Dusp23, Aknad1, Ebf1, Snx18, Gsc2, Nicol1, Erlin2, Bcl2l1, Serbp1,
Col6a4, Msh6, Pdss1, Myt1, Pmm2, Ppif, Sumo2, Adamts9, Suds3, Map3k2, Snx12, Sptlc2, Ankhd1, Mtnr1a, Carnmt1, Snw1, Prpsap2, Dnajc6, Ppme1, Tmem219, Taf1c, Grb14, Irs1, Cog7, Ehd1,
Stom, Agtpbp1, Anapc2, Wasl, Dhx35, Rit2, Dnah5, Grcc10, Gbe1, Rbm22, Dnaja3, Zfp719, Cct3, Rgl1, Ttc27, Capza1, Pcdhgc3, Ctnna2, Zfp933, Kcnh5, Ccdc186, Pnp, Fabp5, Pak1ip1, Ica1,
Zscan25, Snrpd2, Lmbr1l, Gdpd1, Flad1, Mon2, Il4i1, Pwp1, Zfp703, Ermp1, Tmem222, Atg16l1, Gm26938, B3gat1, Tmem170, Zfp382, Tomm40l, Cuta, Fis1, Rgmb, Alg13, Bst2, Lmnb2, Rabgap1, Srgap2,
Acsl3, Clpb, Pcca, Lmo7, Cdca5, Dnajc1, Zfp512b, Klhl1, Ndst4, Gpalpp1, Foxj1, Cep85, Tll1, Slc28a2, Fam120a, Tmcc3, Hrh3, Prkn, Lins1, Polr1e, Tmem138, Hmgcr, Dus4l, Ndufb10, Trim25,
Nrxn1, Tsga10, Wdr18, Pcdhb13, Bnip3l, Os9, Taf4b, Lig1, Parn, Vdac2, Rpia, Nomo1, Mapk14, Polg, Kmt2a, Cdc40, Zmiz1, Rgs6, Eef1akmt4, Shc4, Iftap, Zfp764, Ptk2b, Grin2a, Creb5,
Zcchc4, Peg10, Rrp15, Fyco1, Maea, Rph3al, Mccc1, Prdx2, Psmb8, Polr1b, Crebl2, Prdm4, Mrtfa, Irf1, Ankrd13a, Ift70b, H1f4, Ptpn5, Fign, Zfp799, Otop1, Tor1aip1, Mok, Nmbr, Pde4b,
Camk2g, Shld1, Atp8a1, Sun1, Jarid2, Rpap1, Usp5, Copa, Cdh12, Nptx2, Pah, Cep41, Fdx2, Prr16, Lrfn2, Ptpn21, Vps13a, Dhx34, Atp6v1h, Napepld, Pip4p2, Prkar2b, Etaa1, Tmem170b, Qser1,
Timeless, Slc2a9, Gon7, Pdcd2, Nr2f6, Xpo4, Zfp971, Hormad2, Ighmbp2, Fbxo9, Cactin, Megf8, Tsc1, Dab2ip, Sos2, Smn1, Adss2, Zfp292, Atpsckmt, Mars2, Hmgxb4, Rtn3, Gucy1b1, Thtpa, Gng3,
Spats2l, Cpn1, Fam78a, Zfp641, Trappc4, Clec16a, Mrpl40, Ss18l2, Rpl3, Fsbp, Hscb, Whamm, Zfp655, Ppil3, Krit1, Ift172, Cald1, Npcd, Snx32, Sec61b, Ubr3, Foxp4, Med22, Zfp281, Xpnpep3,
Lasp1, Txnrd1, H2bc21, Dars1, Emg1, Pcolce, H2ac20, Ttc28, Spred1, Lmbrd2, Id1, Dock9, Gimap9, Tstd1, Zfand2a, Tbc1d23, Lrig1, Vac14, F2r, Pole3, Cars1, Ercc3, Rarb, Idua, Degs1,
Kif11, Pcdh10, Mrps18c, Nol8, Gadd45g, Celf6, Supt7l, Fbxo31, Snai3, Gnb2, Syngr4, Glipr1l1, Ddx39a, Lrrn3, Map4k5, Zfp644, Xylb, Dipk1c, Rnf2, Zfp1003, Huwe1, Mib1, Mcrip1, A930003A15Rik, Nphp3,
Ostf1, Ttc32, Ndrg4, Bbc3, Golga3, Zfp473, Unk, Rpgrip1l, Aga, Rnf112, Gnat1, Akr1b1, Emx2, Tex10, Hnrnpul1, Zfp697, Cxxc4, Adam12, Ago1, E2f3, Wdr37, Eme1, Pes1, Trappc3l, Trbv12-2,
Itih3, Eps8l2, Zdhhc24, Igkv3-12, Tubb3, Mroh8, Trappc13, Grb2, Fgd5, Pih1d2, Tmem216, Gria4, Inpp5e, Wdr17, Agrn, Vdac3, Zfp580, Nckipsd, Ppm1g, Rbm48, Slc7a6, Snrnp35, Wrap53, Pcmtd1, Hspd1,
Mctp1, Acat2, Phactr3, Cpsf7, Mtif3, Mtcl3, Fryl, Entpd1, Ccdc59, Asxl1, Cul4a, Ndufaf7, Eif3e, Atl3, Prr14l, Kcnj2, Trim39, Tmem119, Polr2f, Fa2h, Hmox1, Jph3, Mfap1a, Eepd1, Tnfsf18,
Pnma8b, Plcg1, Arhgap15, Ric3, Tpd52, Zdhhc3, Ctdp1, Dagla, Ahcy, Gpbp1l1, Hcn4, Vkorc1l1, Spata24, Klhl42, Cep57, Esrra, Slc61a1, Ckap2l, Lfng, Nfx1, Alkbh6, Psmd13, Tapt1, Pcdhb4, Zfp263,
Gcn1, Apba2, Crhbp, Cltc, Mbd2, Poc1a, Zfhx3, Ppp1r12c, Vat1, Setd2, Gm49948, Cox6a1, Rhbdd2, Ccdc192, Bcl2, Gorasp1, Tiprl, Unc45a, Cnst, Cntn1, Purb, Ptprm, Dgcr6, Kif21a, Ache,
Slc35f1, Commd1b, Pcdh19, Snapc5, Ighv1-74, Nudt13, Gtf2f1, St6gal1, Uba2, Safb2, Nmd3, Cpne1, Otop3, Zfp661, Tstd3, Zfp804a, Tmem154, Emc7, Pdcd6, Tomm40, Mkks, Bag4, Pgm2l1, Fjx1, Rybp,
Mest, Mtcl1, Fam98c, Traf7, Spg11, Pmaip1, Bcl7b, Cep95, Mndal, Cebpa, Gpr85, Gstcd, Zfp7, Aktip, Faap24, Cep290, Rab29, Zscan2, Map3k1, Agrp, Larp1, Arl4a, Kdm5c, Entrep2, Kcnab3,
Abhd15, Pms1, Zfp710, Zfp94, Slitrk1, Cfap251, Dtymk, Srsf2, Glo1, Atxn7l3b, Git2, Adrm1, Gramd1b, Tspyl5, Lrriq3, Zdhhc13, Ddx51, Mapk1ip1l, Ino80c, Acin1, Man2a1, Ldb1, Sdhd, Vcpip1, Zfp189,
Trappc2, Wdr75, Acss1, Zc3h12c, Dpyd, Ppp2r5b, Fam110d, Gmppb, Tstd2, Btbd17, Nlgn2, Gm29609, Ltn1, Baz2b, Tent4b, Ten1, Lactb2, Rdh5, Mybl2, Habp4, Yars2, Mcm3ap, Vwa5b1, Cnpy4, Zfp788,
Tnfrsf21, Ice2, Mgrn1, Bop1, Fbxo27, Atp5f1c, Hecw2, Ywhaq, Bambi, Mplkip, Slc19a3, Adpgk, C730034F03Rik, Nsun2, Fcor, Cd2, Dcaf7, Rc3h1, Hlf, Rps6kb1, Ap1m1, Samd14, Sema4b, Polr1h, Chrna5,
Aaas, Ndufa7, Tmem223, Atp5me, Fsd1, Cep104, Tcf12, Rhbdd3, Dnaaf10, B3gnt5, Wdr26, Sh3pxd2a, Usp10, Aarsd1, Jkamp, Dgkz, Snrnp48, 2310009B15Rik, Btg1, Tgfbrap1, Ptbp1, Cenpk, Krtap24-1, Aggf1, Rad17,
Spop, Cirbp, Dennd2b, Gpr137, Wnt11, Kmt5b, Cacna1c, Ube2a, Agpat4, Srpk1, Mx2, Taldo1, Ndc1, Ndufaf5, LTO1, Zfp961, Trpm7, Nbas, Ark2c, Rce1, Pitpnm3, Tbc1d19, Adipor2, Ip6k1, Sec23ip,
Casp3, Vps4b, Mrtfb, Tmc3, Kcnh1, Tmem259, Osgep, Tubg2, Eef2k, Aftph, Mmp15, Mrps25, Gtpbp2, Atg4d, Abca17, Fezf2, Pex12, Trim11, Eif2s3y, Amer1, Cep57l1, E2f2, Hmbs, Mrps7, Armh3,
Txnip, Paqr4, Lonp1, Pdzrn4, Abhd16a, Atp6v0a1, Ints2, Gas1, Dapk3, Morc2a, Cdon, Gnrh1, Pign, Bsg, Tnpo1, Sumf1, Tbc1d17, Pimreg, Fance, Mtmr9, Fam169a, Zdhhc2, Ak6, Trp53inp2, Fancm,
Trhde, Trp53rkb, Nsun7, Serinc2, Ercc5, Slc10a6, Ect2, Csf2ra, Mef2c, Tmed7, Pafah1b1, Cdh2, Prkacb, Gtf3c3, Aamp, Lrtm2, Olfml3, R3hdm2, Pcdhb11, Psmb9, Hsd17b12, Ahi1, Lyrm4, Rnft2, Hspg2,
Ogfr, Arpc3, Zbtb9, Nudt22, Tars1, Ppp1r42, Slc2a4, Slc5a9, Zbtb44, Imp3, Prmt3, Rmnd1, Spred3, Ranbp2, Zfp11, Cdh24, Smoc1, Tchp, Nectin3, Zfp384, Sh3glb2, Ca2, Arrdc4, Tmed4, Tbck,
Rnf216, Resf1, Kiss1r, Cd55, Zfp119b, Itgb8, Hltf, Six2, Slc30a7, Sncaip, Ank3, Gng7, Dnajb12, Fer1l6, Tubgcp5, Thra, Shcbp1, Dpp3, Cgrrf1, Daam1, Nop2, Mtmr4, Fam107b, Cacnb2, Rmi2,
Suco, Arap2, Fkbp4, Agpat1, Hinfp, Catsper2, Zfpm1, Aco1, Cox7a2, Shld2, Osgin2, Mindy3, Rps6ka5, Sox9, Kat2b, Rnf13, Gtf3c2, Lrrc27, Aldh1a1, Lmf1, Gar1, Epha4, Specc1, Scap, Gins3,
Selenos, Cul2, Lrpap1, Ppp2r2d, Tk1, Gtf2e2, Atf7ip, Cmpk1, Csnk1g2, Rbm4b, Rhoa, Egf, Sema3g, Fam168b, Ube2s, Svop, Dync2li1, Apoo, Dusp7, Gars1, Tmem248, Smurf1, Adam17, Tspyl1, Idh2,
Prrx1, Mycl, Adar, Anapc15, Styx, Riok3, Atp5mk, Susd4, Timm10, H2ac12, Epb41l4a, Ccdc127, Marchf3, Slc1a2, Cntrl, Tmem131, BC025920, Fbxl13, Igkv7-33, Map3k9, Med20, Rnf181, Edem2, Plekhb1, Hspa4,
Ap4m1, Spats1, C8b, Nkx2-4, Them4, Aph1b, Tmem68, Trappc6a, Tuba4a, Cap1, Ptpn3, Dcaf12, Pbx2, Ttc1, Rassf8, Tcaf2, Fbxo21, Anapc4, Rgs8, Ppp2cb, Nabp1, G6pc3, Scrt2, Thrb, Pigu,
Rpf1, Ilrun, Sp8, Scn2b, Gpn3, Invs, Ak1, Carf, Nmnat2, Tppp, St3gal3, H2bc27, Nol4, Styk1, Med8, Tpm2, Septin10, Mymx, Ano3, BC049762, Limk1, Ssbp3, Dock7, Optn, Smim8,
Mss51, Gclc, Ormdl3, Pdrg1, Dscam, Pias3, Pigp, B230307C23Rik, Clcn3, Qtman, Gm17535, Utp6, Szrd1, Emc3, Fcho1, Glmp, Mpv17l, Neu3, Pitpnb, Creb3l2, Bend5, Ttpal, Rbm15, Gal3st1, Enpp5,
Tomm5, Hbq1b, Dusp1, Fam53a, Acsf3, Cfap46, Tmem132a, Zfp142, Sgsm2, Ttc14, Sesn3, Zfp354c, Zbtb49, Ppp2r2a, Clock, Dctn1, Bud13, Mrps5, Ric8b, Ust, Ncoa4, Pdcd5, Idh1, Spty2d1, Znhit1,
Mtco2, Alyref2, Cradd, Ddx41, Vps29, Clk4, Dtd1, Gpx4, Zfp771, Elp5, Arhgef10, Csnk2b, Prkar1a, Zfp871, Prkcd, Elovl7, Nkain4, L3hypdh, Get4, Adam19, Zfp664, Slc27a4, Pacrgl, Sh3kbp1, Rpl32,
Sco1, Fhip1b, Rsph3b, Tyw3, Slc25a11, Gbp4, Mycbp2, Cyfip2, Nat9, Nr5a2, Prrc1, Gpx1, Tmem25, Atad2, Zfp354b, Orc3, Pcdha3, Ptges2, Vps26b, Slc66a2, Pgk1, Cog3, Ddost, Ddx10, Osbp,
Alg3, Eif4e3, Smim35, Cnpy3, Tubgcp3, Jpt2, Lrch1, Pou2f1, H1f1, Cox7a2l, Inca1, Septin4, Wdhd1, Grsf1, Eif4a2, Atp5mj, Asnsd1, Trim24, Tgfa, Zfp942, Prex2, Pabpc4, Commd3, Cit, Scnn1g,
Stk4, Xxylt1, Cptp, Sec31a, Shb, Sephs1, Wscd2, Magel2, Wars1, Ankrd54, M6pr, Tasp1, Spats2, Efhb, Cyp4x1, Slc17a8, Junb, Atad5, Plch1, Tmem33, Mrpl58, Wdr31, Ndufa12, Sec24c, Prpf8,
Ccdc73, Carmil1, Hk1, Elf2, Bloc1s4, Wdr25, Gatd3a, Phf21b, Mettl6, Psme2, Eef1akmt1, Samd9l, Cox6c, Mrps35, Tnip1, Abraxas1, Pak5, Lrrc63, Klhl20, Ndufb6, Dnmt1, Desi1, Slc35e1, Fgd6, Ftl1,
Ccdc92, Gm26920, Nop58, Fbxo48, Nucleolin, Psmd9, Rbm38, Atg7, Arhgap1, Gpr108, Sun2, Sh3d19, Spg21, Iba57, Casp8ap2, Hspb3, Nicn1, Sall3, Col1a2, Tle3, St8sia2, Mcub, Ezh1, Dynll1, Zfp976,
Lrfn5, Phlda3, Smc3, Igkv1-131, Ch25h, Myorg, Nmt1, Prrg2, Bmf, Cdiptos, Vgf, Myh14, Rnf122, Efcab7, Mgme1, Cenpo, Gm11168, 2610042L04Rik, Epg5, Aco2, Sord, Sec11c, Mef2a, Prdm13, Bcl10,
Cul5, Ntng1, Igsf10, Fah, Ss18, Iqck, Setd5, Setd1b, Gm3727, Rsph4a, Usp37, Homer2, Kmt5c, Tamm41, Fmnl3, Cmss1, Atp1a1, Ska3, Ankrd42, Tpp2, Gramd1a, Tbc1d32, Hbs1l, Peg3, Kpna2,
Nol4l, H2bc18, Stpg2, Map3k10, Mettl26, Ccnf, Vps28, Smarcc1, Atg101, Cdk5rap2, Dpysl4, Atf7ip2, Vps54, Anapc16, Cfap44, Srcap, Rhobtb1, Hcfc1r1, Dus1l, Snu13, Gins2, Csrnp2, Apc2, Ano6, Nbr1,
Megf9, Aasdh, Cisd1, Zfp609, Sema3b, Rell2, Sf3b1, Ighv1-63, Sipa1l3, Dbf4, Sash1, Llph, Pnrc1, L3mbtl2, Cramp1, Atp6v1a, Tmed1, Wdr43, Ppp2r3c, Senp5, Prelid3a, Ddrgk1, Chst12, Ndufa6, Kat6a,
Jak2, Prkab1, Nr2c2, Tubb5, Chrnb2, Arid4a, Nfia, Notch1, Plekhb2, Pdxp, Ttll7, Vav2, Mapk3, Pebp1, Krtap4-1, H2-M3, Ints9, Rps7, Pcsk2, Gtf2f2, Dynlt1, Nars1, Phpt1, Mblac2, Slirp,
Agtrap, Bbs5, Flnb, Mrpl3, Mthfsd, Trip12, Lyset, Mrps26, Srsf7, Mrps18b, Pde7b, Slc39a11, Espl1, Rad54l, Dync1li1, Slc6a9, Bcor, Isy1, Elmo1, Ptpru, Ap1g2, Nelfa, Tpcn2, Gm10719, Lrrc61,
Ppox, Asxl2, Serf1, Eme2, Eprs1, Gdf1, Sec61a1, Mtnd1, H2ac4, Spata6l, Mrpl9, Dyrk1a, Ighv1-16, Mlec, Ube2b, Man1c1, P2rx7, Prom1, Cbln1, Nr6a1, Insm1, Ydjc, Selenoi, Atg16l2, Dapk1,
Gmfg, Kiz, Naa38, Dennd5a, Clip2, Gm20604, Zfp385b, Fbxo25, Acp3, Cpne8, Dctn2, Maip1, Tcerg1, Magohb, Pax6, Fam171b, Tex261, Pdhx, Tmem147, Kif1b, Pknox1, BC024978, Naf1, Cdc42bpa, Wwp1,
Slc30a3, Marchf2, Adnp, Pank4, Rasgrp3, Chmp6, Pdap1, Rbbp4, Bad, Zc3h15, Coro2b, Phykpl, Efna1, Miga2, Nudt19, Uqcrc1, Evl, Ttc8, Rnf26, Inhca, Grk6, Zfp946, Tmx3, Agtr1a, Cxcl14,
Sec11a, Ssr2, Twnk, Vps35, Dimt1, Mis18a, Ncstn, Scarb1, Ppp1r15b, Lig4, Ap5m1, Brms1l, Anxa1, Rex2, Fdxr, Tmem203, Ppp2r1b, Or8u9, Diras2, Edrf1, Mrpl39, Chchd5, Cdc20b, Cdr2, Wwox,
Sat1, Plekhh1, Rps20, Snx19, Tyw2, Hcfc2, Pax2, Gga1, Ablim1, Ubr7, Tm2d2, Clasp1, Lhfpl5, Ncan, Tgfbr1, Pex3, Chchd4, Bend4, Ptcd1, Zfyve1, Htr4, Grik4, Plcxd3, Klhl6, Kdm4b,
Gfpt2, Mrpl43, Rp1, Nhlrc3, Garre1, Zfp322a, Psenen, Slc25a23, Rcc1l, Rnf34, Prpf3, Chd2, Slc16a13, Slc66a3, Spata2, Tgds, Tcaf1, Lrrc8a, Tti2, Mitf, Pate2, Rgs3, Dgat1, Masp1, Akap7,
Nr2e1, Kif22, Rpl12, Derpc, Cand1, Scnm1, Rnf25, Pex14, Pan3, Mars1, Cdkl5, Brk1, Pcbp4, Dnajc14, Cdc42se2, Nvl, Incenp, Naxe, Pcbp2, Tef, Ippk, Trav12-1, Med6, Slc8a3, Oxct1,
Kat6b, Gm10718, Zbtb10, Tbx6, Gle1, Prorsd1, Phf5a, Fem1b, Mcm10, Polr2a, Pfn4, Atp1b1, Lamp5, Spag9, Polr3h, Ptpn13, Dstn, Nphp4, Kiaa0100, Safb, Sh3gl2, Pnma8a, Bms1, Hsfy2, Dnajc16,
Upf3b, Edar, Mlycd, Tas1r1, Psmb2, Msantd3, Prim2, Tpst2, Nol11, Agbl5, Rchy1, Ccni, Smad4, Cdc23, Rnpepl1, Plec, Asphd1, Slc8b1, Akap12, Spast, Usf2, Tmem101, Haus6, Slc16a10, Fam3c,
Zscan26, Cyp2u1, Nup153, Fpgt, Klhl34, Mat2b, Cend1, Cab39, Dhx40, Lmo4, Appbp2, Slbp, Top2a, Blcap, Dtnb, Abcf1, Rassf7, Rnh1, Cds2, Chmp4b, Kcnc3, Supt16, Urgcp, Elfn1, Cyb5b,
Prmt5, Gm14326, Marcks, Usp53, Tle4, Elk4, Pim3, Dnai1, Mpp2, Actn4, Zfp593, Sox14, Hlcs, Zfp37, Rasl10b, Tmem181a, Pcif1, Ccdc86, Slc4a2, Dhx9, Slc2a3, Cpe, Prkcq, Tm9sf4, Syne2,
Cebpz, Epb41l5, Mipol1, Dcaf15, Lysmd3, Zrsr2-ps1, Aif1l, Mrpl1, Skp1, Elf5, Mrps9, Hint3, Washc2, Trnau1ap, Clrn1, St3gal2, Exoc4, Cdc42ep3, Tmem163, Ypel2, Rpl23, Tmem237, Uspl1, Ttc7, Gmcl1,
A2m, Optc, Actl6a, Sox6, Socs1, Fam216a, Rps23, Gm5464, Kctd13, Ints4, Plekhg2, Fam72a, Alcam, Lratd2, Mroh1, Vps25, Mepce, Prkcsh, Usp33, Slc5a3, Peli1, Hnrnpd, Dnajb2, Cux2, Vash1,
Homer1, Cyb5d2, A730071L15Rik, Kcnh8, AU041133, Lamtor1, Spart, Prkcz, Actr3, Psmc5, Dcbld2, Retsat, Gtf2i, Slc38a1, Nob1, Nudt16, Dym, Tnik, Vbp1, Abitram, Armc3, Clec18a, Napg, Prmt9, Mea1,
Glis1, Dennd6b, Erp44, Wiz, Camk1d, Adgrv1, Dpf2, Nudc, Fadd, Ppp4r3b, Hes1, Wwtr1, Mrpl4, Mex3a, Calm3, Cops7b, Pfdn4, Snx25, Zfp689, Agk, Rtel1, Gm9758, Cep112, Wdr53, Gcg,
Evi5l, Mfge8, Siae, Arid4b, Dpp6, Hmga1, Tfam, Phldb2, Neurod1, Rfwd3, Nosip, Nsa2, Pla2g10, Rras, Zmym2, Tspan2, Vmn1r4, Tmem198, Hoxc9, Lrrk2, Mab21l3, Foxb1, Aldh1b1, Mob4, Zfhx2,
Rnpep, Plekhm1, Taf6, Ighv14-4, Nudt16l1, Glg1, Hpf1, Msc, Vta1, Tubb2a, Eif1, Klhl12, Wee1, Spc25, Arfgap1, Mrpl51, Uvssa, Syn3, Tob2, Morn4, Tenm2, Susd6, Zxdc, Fntb, Ppwd1,
Tyw5, Tlr11, Relt, Dtx4, Pex16, Rpp30, Tent5a, Ank2, Igf2bp1, Pikfyve, Trmt2a, Stmn1, Cip2a, Zbtb21, Nfu1, Gm4491, Fanci, Mafb, Rps18, Magi1, Sgms1, Sec22a, Rnasek, Thap4, Gsk3b,
Mtch2, B3galnt2, Hgh1, Trim23, Thap2, Creb1, Gm12689, Micu3, Fbxw11, Rbmxl2, Nfkb2, Fnbp4, Dusp28, Baiap2l1, Zfp454, Pfas, Twf1, Snrpc, Phf12, Ankrd40, Fmn1, Maneal, Morn2, Vps51, Mrpl49,
Rtl9, Ccdc88a, Nup58, Lyrm2, Clns1a, Arf6, Elmo2, Nucb2, Tada2b, Dipk1b, Ap1ar, Rab3a, Ca13, Tpr, Pkhd1, Slc25a29, Sugt1, Ythdf3, Tet2, Polr3a, Dmwd, Thbs2, Taf6l, Zfhx4, Rtn2,
Brd9, Hs3st3b1, Cenpw, Sufu, Btbd8, Tmem9b, Usp20, Etfdh, Zfp39, Lpar6, Urm1, Ppp1r18, Nmt2, Hdac9, Tcte2, Tmem184c, Dnm2, Shd, Usp19, Ppm1k, Dmac2, Tbl1xr1, Fastkd5, Slc23a2, Slc49a4,
Ube2n, Adarb1, Atp8b5, Gstm5, Ccng2, Atg4c, R3hdm4, Dpp4, Camta1, Ubald1, Nudcd2, Adgrl2, Afg1l, Kdm5b, Cpap, Dnah11, Rpl22, Ccp110, Fbxw7, Abhd11, Timm22, Clp1, Prx, Rpl22l1, Tm2d1,
Dct, Eftud2, Mkx, Egr2, Prkdc, Cuedc1, 1110004F10Rik, Spmip7, Hyls1, Borcs7, Lpcat1, Pank3, Sh3gl1, Chp1, Smurf2, Rbm39, Utp20, Fggy, Ptpn23, Ddx24, Sf3b6, Plppr2, Pou6f1, Srsf11, Prrt2,
Lmbrd1, Zfp638, Klhl24, Dmrta2, Ifi203, Snrk, Islr2, Taf15, Taf3, Arid3b, Cnksr3, Pgap3, Adprm, Cbx8, Lypla1, Cstad, Trap1, Itprid2, Smim43, Tirap, Garem1, Pcdhgc4, Kctd1, Fmnl1, Epha2,
Zfp536, Tmem143, Kcnq5, Pcdhgb4, Sema4a, Dnajc18, Rab8a, Lrrc74b, Slc9a8, Ppp3ca, Vcl, Mapre1, Taf13, Ankrd26, Nr2f1, Syt7, Arid1b, Nbea, Hycc1, Lrrc28, Sesn2, Wdr90, Zng1, Gyg1, Dennd2a,
Itgb1bp1, Exoc3, Crtc1, Ganab, Otud5, Psmb4, Ddah1, Tpcn1, Sdk2, Naa60, Gm42791, Med26, Amz2, Ifnz, Gm8113, Satb2, Hdac5, A730061H03Rik, Toe1, Epha10, Clba1, Kcnb1, Rai1, Zfp428, Iqch,
Wdr36, Cep170, Lats2, Trim27, Arl5b, Zfp513, Tbpl1, Rsrp1, Six3, Ttc12, Ptrhd1, Coq5, Nemp1, Dbn1, Arhgap28, Gnai3, Mvd, Stxbp4, Poc5, Lmo1, Dmxl2, Gid8, Tefm, Gnas, Adgrl1,
Rpn2, Sec61a2, Jmjd1c, Rpl36, Tcf4, Entrep3, Cd81, Birc5, Sugp2, Scrib, Clpx, Ecd, Pex6, Pax5, Tm9sf2, Selenop, Ppid, Sarm1, Tnks2, Cpsf4, Tmem59, Tpd52l2, Igsf9b, Gon4l, Sfxn5,
Stip1, Armc1, Fus, Hars2, Ankib1, Sass6, Tsc22d4, Kdm1a, Ehd3, Msx1, Lrrc23, Slc7a14, Ssx2ip, Jakmip2, Mesd, Tuft1, Atxn7, Tex264, Exph5, Klf10, Enoph1, Lingo2, Tmem183a, Thop1, Ap5s1,
Zc3h11a, Irak1bp1, Aen, Ube2q1, Cep295, Olig3, Gak, Tsr3, Jag1, Riok1, Sod1, Midn, Gid4, Zbtb43, Ift27, Nxpe3, Isl2, Ift80, Igsf9, Fundc1, Nop16, Eif2b5, Lrp1b, Ubb, Pdcl3,
Creb3l1, Strn4, Hnrnpll, Elovl6, Fam187b, Polr2k, Top3a, Rassf2, 1810024B03Rik, Litaf, Esrrg, Ddx50, Glce, Chmp3, Khdrbs1, Npy1r, Clstn3, Ndufaf8, Cyb5d1, Ppcdc, Shisa2, Acot8, Slc4a10, Micos13, Skil,
Grm3, Fkbp3, Gpank1, Ndufv3, Ppp1r3a, Pdia4, Dalrd3, Zfpl1, Slfn8, Gm20449, Ighv1-84, Osbpl3, U2af1l4, Mrgbp, Morn5, Ezh2, Srp19, Cox8a, Pogz, Cdh10, Sbds, Ppm1f, Akr1b8, Sntg2, Tmed3,
Tmem120b, Tzmp1, Ipo8, Racgap1, Sort1, Oaf, Mtor, Map9, Rwdd2b, Dbndd1, Nmnat1, Nbeal2, Ccar2, Tmem19, Atp6v0a2, Pde7a, Kirrel1, Ctdspl2, Ankfy1, Glrb, Birc2, Naa20, Zbed6, Timm17a, Bhmt,
Klhl13, Adat1, Mau2, Nmrk1, Ebag9, Lrp1, 1700064H15Rik, Psmg1, Apod, Cfap77, Pfkfb4, Xkr6, Lrp6, Trib1, Vps37c, Mlst8, Kansl3, Sdf4, Rfx4, Brcc3, Gm5447, Usp28, Eif2ak3, Carm1, Zfp84,
Ckap2, Rcn2, Stk33, Syngr1, 6430550D23Rik, Arhgap12, Bphl, Glod4, Wfikkn2, Ash1l, Steap1, Ppp1r9a, Fnbp1, Alkbh3, Afmid, Gpc2, Gm5113, Caprin2, Six1, Tmem167, Fbxl7, G2e3, Wars2, Uso1, Gm28036,
Hipk1, Clic1, Smap2, Igkv8-30, Arf4, Fra10ac1, Svil, Srpk2, Vps35l, Cep126, Tle6, Rps3, Mrpl28, Tgs1, Pgrmc2, Ogdh, Grn, Zc3h4, Plxdc2, Btbd19, Alkbh8, Atxn1, Rpa1, Zfp532, Ttc33,
Washc4, Dyrk2, Traj16, Zfp956, Cdc27, Smad5, Lpgat1, H2bc12, Foxd1, H2az1, Rnf4, Bbs2, Wnk1, Ube4b, Txlna, Gkap1, Pusl1, Pgpep1l, Srebf1, Cd109, Itgav, Wdr89, Msh3, Lpin1, Chkb,
Mutyh, Nrm, Cdk12, Cox5a, Slc35b2, Snx16, Mob1b, Pkd1l1, AI987944, Elf3, Grik3, Tbce, Foxb2, Rab3gap1, Brix1, Paxip1, Ddx54, Rabggtb, Mmp16, Gm9903, Zfp523, Cnot4, Micu1, Pcgf6, Atp1b3,
Srfbp1, H2bc9, Nol6, Pabpn1, Ass1, Mia2, Trhr, Upf1, Klhdc1, Ythdf2, Ppp4r1, Bicdl1, Rsrc2, Speg, Dhx36, Sel1l3, Fto, Iqgap2, Mrpl19, Nsun4, Arid1a, Fam13a, Atp5mc3, Cdc50c, Zmym6,
Ift38, Per3, Brd2, Col9a2, Gin1, Dram2, Leng8, Cct8, Gfra1, Ndufaf4, H2ac8, Ist1, Dkk3, Sack1d, Psmd12, Phip, Rapgef6, Zbtb20, Stxbp1, Prxl2b, Ywhaz, Cnpy1, Akirin2, Blzf1, Slc35g1,
Cox19, Prdm15, Stt3a, Atp5mc2, Asah1, Hid1, Alkbh4, Hnrnpab, Cdc16, Skp2, Mafk, Kctd8, Gpc5, Zfp597, Usp38, Ripply1, Irag1, Kalrn, Gm973, Pask, Ccdc30, Smagp, Exo5, Setd3, Pcbp1,
Prdx1, Npr1, Gnl2, Zfp738, Triqk, Zcchc8, Crip2, Hsph1, Gcc1, Mrpl22, Pus10, Pcx, Marchf7, Arpp21, Mbtd1, Lims1, Prpsap1, Synrg, Anxa5, Dot1l, Zfp574, Zfp35, Akip1, Mtmr12, Spsb4,
Mrm2, Plekho1, Ufl1, Lsm7, Tbcel, Dgcr8, Haspin, Arhgef2, Pld3, Ptp4a1, Hepacam2, Donson, Prkce, Tmem205, Tmprss7, Tmem242, Zc3h18, Htra3, Dusp15, Otub2, Scg3, Mfhas1, Mob1a, Ptprg, Rexo1,
Caap1, Mnt, Traj13, Nop14, Gm7008, Gpr19, Dlgap5, Slc1a1, Coa5, Zim1, Fbxl19, Snd1, Hoxc13, Ddx52, Nusap1, Eri3, Fuca1, Rala, Rsu1, Cibar2, Pak4, Csgalnact2, Dusp26, Hnrnpa2b1, Lclat1,
Rps9, Smc5, Lman1, Fermt2, Emid1, Mettl17, Gata3, Psmb1, Arhgap20, Smarcad1, Sema4c, Rnf217, Arnt2, Pcdh17, Gpr83, Kbtbd7, Trmt61a, Mtcp1, Rtn4r, Rnf43, Phlpp1, Zfp760, Klf11, Pias1, Cc2d1b,
Pld1, Anks3, Ddit4, Mageh1, Gm28047, Enkur, Azin1, Scrn1, Mtap, Icmt, Mettl15, Mzf1, Ehd4, Spcs2, Or6b3, Nek2, Mzt2, Tnrc6b, Scn2a, Thap3, Arcn1, Trak1, Prpf38a, Amer2, Zfp811,
Slc44a2, Elp2, Pigh, Txndc12, Mcu, Slc35b3, Stac2, Id3, Zswim9, Idh3a, Sde2, Dcph1, Snhg16, Rbsn, Cdk20, Sucnr1, Emc4, Sp3, Epn2, Pno1, Metap1d, Hexim2, Erh, Amd1, Slc35b1,
Atn1, Man1b1, Krr1, Haus8, Ciao3, H3-3a, Als2cl, Prmt8, Uevld, Cox7c, Champ1, Spock2, Dcp1b, Zbtb7c, Fsd1l, Ank, Mrpl45, Slc35a1, Clip1, Spag4, Lrrc24, Inava, Sec24a, Pi4k2a, Uck1,
Asrgl1, Capn10, Asphd2, Ubxn2b, Tnfaip8, Rassf4, Crct1, Ranbp3l, Fgfr1, Tex9, Cyp20a1, Chd9, Map3k14, Rap1gap, Thsd7a, Lrif1, Eif4g1, Slc25a39, Bbs7, Etfb, Mxd3, Prodh, Hs6st1, Snx5, Smg9,
Ccdc18, Ptprj, Psapl1, Mei4, Ankrd46, H2ac10, Fam90a1b, Cog4, Slc38a12, Cerkl, Enox2, Prr13, Snapc1, Rplp2, Mtarc2, Pjvk, Zpbp2, Armc6, Nus1, Anapc11, Chmp7, Rps27l, Derl1, Dscc1, Tbrg4,
Nfya, Tubb4b, Celsr3, 4921504E06Rik, Hyal2, Adra2b, Slc25a3, Lsm11, G3bp2, Odr4, Myg1, Zfp663, Sphk2, Gabrb3, Cog2, Zfp975, Psg16, Meis1, Rps19, Hdhd3, Tpmt, Ppp2r5d, Lin52, Zdhhc6, Trappc1,
Cpd, Ssr4, Zdhhc16, Foxo1, Pofut2, Aptx, Oacyl, Prr14, Atp9a, Tfdp1, Tmem116, Plch2, Odad4, Gemin5, Trim7, Lrsam1, Api5, Nme7, Rnf24, Gdi2, Rnaseh2c, Rnf6, Ypel3, Ift74, Ocel1,
Vgll3, Gnl3, Hes5, Ccdc9, Ahsa1, Ankrd44, Anxa4, Nudcd3, Nme6, Tbc1d22a, Ppm1l, Ints8, Ndufs7, AA474408, Snrpe, Mlxipl, Glmn, Lrr1, Bmp6, Ephb1, Fth1, Scai, Trim68, Tsfm, Rab3il1,
Selenow, Dpp8, Ap4e1, St13, Gphn, Wasf1, Atxn7l2, Rpl36a, Mef2b, Ginm1, Trip10, Nek9, Rpl31, Xkr8, Apaf1, D130043K22Rik, Rimbp2, Cln5, Rpl35a, Fzd1, Zbtb24, Cbll1, Ppp2ca, Psme4, Rab13

Transcription factor: Pou3f2 (POU domain, class 3, transcription factor 2)
